# hsa-miR-3121-3p

Organism: Homo sapiens
Source: Harmonizome dataset TargetScan Predicted Nonconserved microRNA Targets
Set type: microRNA
Association: target gene-microRNA associations predicted using nonconserved miRNA seed sequences
Measurement: association by computational motif search

Genes (544):
GPLD1, UTP15, EFCAB14, BNC1, MAP2, UGT1A6, RUMY4, EDNRB, ZNF362, IFNA16, HEMGN, LEPROTL1, C1orf146, NUF2, CAGE1, RET, CRHBP, PHF8, ZNF705D, HEATR5A, ZNF705A, ACSBG1, GCFC2, TOM1L1, RUMY1,
ALDOB, EVI2B, PUM3, RUMY2, IFT81, NAIP, PPP3CC, EIF2AK2, UGT1A10, SLC30A7, UGT1A9, COG6, PLA2R1, DCPH1, GALK2, IFNA4, NEUROD1, RGPD3, KCNH7, RGPD4, ODAD2, ZNF396, NKAP, KIF14, SPATA9,
AVIL, IFRD1, PANK4, GCC2, FBXO43, EPCAM, IFNA17, KRTAP5-11, FAM149B1, TUBE1, DECR2, IFNA2, EVC2, UMPS, ZNF200, NSMAF, SERPINB7, NECAB3, BRD4, GART, SAP30, IFNLR1, PDE7A, GPR37, JPH2,
ELP1, ANKRD39, SLC30A8, WWP1, TBC1D9, LRAT, PABIR3, GOLT1B, DPH6, ME2, MEIOC, TMEM53, RSBN1L, TSTD3P, NSD3, TYRP1, SS18L1, COX11, NAA16, MTRNR2L5, MTRNR2L7, FBXO8, SPATA18, CD1C, RAG2,
RAP2C, EAF1, TRIP13, ZNF468, NR3C1, CPNE8, ANKRD42, FNBP1L, TNFSF9, MSMO1, AGA, TAP2, NDUFB4, B3GALT2, H2AZ2, DTHD1, C1orf210, TFAP2C, CNOT7, ANKRD1, GOLGA4, PTS, RAD18, EIF3J, MPP7,
LATS1, TPRG1L, HS2ST1, KIAA0825, KRTAP4-11, ASPH, AK9, GPM6B, PTGR3, VAMP7, TMEM267, BEND7, GBP4, BCCIP, PIGN, SPART, VPS13A, TUT4, ARFRP1, KDSR, SCAND3, CDCA4, IFNA8, CXCL1, GPATCH1,
ASB5, PDE6H, UPRT, ZFAND1, ATL2, PNMA2, CLDND1, LPP, ATG5, WNT5B, MAPK6, RECQL, CSF3, CLIP1, SLC25A17, ANO5, TFPI, MIS18BP1, TPH1, KRTAP4-8, RIMKLB, LRRC34, CATSPERT, DROSHA, RSAD1,
TMEM61, IGSF6, SEC61G, ZNF709, CADPS2, TCIM, RINT1, DRC11, ELK4, FLVCR2, COL11A1, CD200R1, RNLS, GON7, DELE1, YRDC, NR2C1, TFDP3, PTBP2, ZNF326, FCRLB, HPS3, IER3IP1, ANXA2R, BBS2,
MYOF, PCK2, MPV17L2, HNRNPA2B1, TGS1, ERO1B, ATM, IPO7, BCL10, SULT1E1, MLF1, DNAJA4, FANCF, DYNLRB2, CEP76, OIP5, STARD4, WDR75, SOWAHA, MTRNR2L10, WWTR1, ZNF540, LGR4, SLC25A21, ZNF185,
TIPIN, KRTAP1-5, MMRN1, RDH10, CXCL9, SMC4, DR1, DIMT1, CFAP58, CA1, EXOC6, TIGD5, ENTPD7, SRGN, RADIL, CBX2, AMPH, IL1RAP, ZKSCAN7, ZNF829, DELEC1, GOLGA6C, MRPL42, VGLL2, TMBIM4,
PRAC1, RSPO2, POLI, SPIRE1, P2RY14, SPDYA, ATG12, RCOR1, POGZ, NAALAD2, CLCN3, CCSER1, IKBIP, SYNPO2, UFD1, ZNF782, BCL6B, FBXO30, C1QTNF2, IL24, FGF2, TOPORS, CDC42SE2, FANCC, ZBTB10,
PSG3, PCM1, GLIPR1, PSG5, PBLD, ZBTB1, TMEM230, PRRC1, TMEM117, MPC1, PSG2, MRE11, RAP2B, IRAK1BP1, ARSJ, VPS54, PDE3B, CPN1, PPFIA2, FMN2, CDADC1, SRPX, SERBP1, DNAAF4, ODR4,
CREBRF, PPAT, MPPED2, ABCA8, TMEM74, PTPN2, LIPI, TMEM229A, CAPN14, ZNF571, IQCB1, RPL31, ADGRG7, SAXO6, HELZ2, SNAPC1, GEM, PCDH15, ANGPTL3, SNHG28, FZD6, CREG2, SLC11A1, PDC, ZNF365,
RSKR, GPALPP1, ALMS1, LDB2, GSKIP, KRTAP19-3, ESYT3, RNF168, KRABD5, DHFR, CUL4A, DSN1, ZNF549, DIP2A, DNAJC25, VEZT, CREBL2, MBOAT2, SPOCK3, ABCA13, FITM2, HCCS, PHTF2, TDO2, SLC31A2,
ORC5, PPHLN1, CIMIP6, ZNF845, BST1, MTX3, ZNF793, CSN2, PLA2G12A, NALCN, WRAP73, ALDH1B1, ITPRIPL2, SMC6, OTOGL, MOBP, TARDBP, SLC35E3, MTARC1, PTPRC, ETFBKMT, PLCB4, FAR2, G3BP1, PRKCI,
GNAI3, ASXL2, PIWIL1, ATP6V1D, CEP44, LIMCH1, OSTM1, CAV2, PGM2, PARM1, LIN54, PCDH10, DIO1, CYP39A1, GJB7, EGR1, TAS2R20, APCDD1, ENKUR, SLC9B2, PAH, CNN1, H2AZ1, SLC66A1LP, DNAJB14,
N4BP2L1, RAPGEF5, CERS6, C5orf24, N4BP2L2, PCF11, SOX14, LTO1, FGF9, PCDHA13, EOMES, PCDHA9, KIF5B, MARF1, CBFB, RIGI, PARG, PLG, ATP2B1, FHL2, TWF1, PCDHA8, PCDHA5, F3, VRK1,
PCDHA12, TIPARP, C8orf34, ADGRG4, BORCS7, MYO5C, PCDHAC2, PCDHAC1, NEK1, USP29, PLPPR4, INPP4A, PCDHA4, PCDHA7, PCDHA6, PCDHA1, PCDHA3, PCDHA2, PCDHA11, PCDHA10, NUDT19, ETNK1, CYP3A5, CAAP1, PHF14,
CLDN11, PPP1CC, TRPC1, PROM1, GTF2I, TTF2, CXCL3, CXCL5, TECPR2, DPYD, CLEC16A, ABT1, LYVE1, PGK1, TOR1B, SLCO1B1, RNF19A, CDC14A, SCN3A, TMEM223, VEGFA, GNG5, ECT2L, PTCHD4, PGBD2,
ERCC4, LSAMP, CETN3, SYNCRIP, CCDC169, KCNA1, PNPT1, TMEM165, CXorf38, DRD1, RWDD4, CYB561D1, AADACL4, NAT16, FAM13C, PDS5A, NAP1L2, PNPLA4, IGHMBP2, MIA3, SNRPD1, ZNHIT6, PUS10, ZSCAN16, GGPS1,
KLHL7, LIN7C, SYNC, GNA12, PLCL1, HS6ST2, NUFIP1, CD24, FKBP7, DNAAF2, CYP7B1, COL6A6, TMEM100, ITGA6, KRT23, PCDHB9, CD164, ATP11B, PPM1A, SEPTIN6, TMEM14A, NKRF, ZDHHC15, MLLT3, CYP4V2,
GAPVD1, POU2AF3, OSBPL6, PF4V1, CD109, PSTPIP2, NRG1, DNAI3, MS4A4A, TYW5, MAGI3, AFF1, PTGER3, COA6, ADH1B, PRPF38B, SIVA1, SLC41A1, WNT11

Link: http://www.targetscan.org/cgi-bin/targetscan/vert_70/targetscan.cgi?mirg=hsa-miR-3121-3p
